Gene list: Cerebrovascular Insufficiency
Species: Homo sapiens
Database: Enrichr library MAGMA Drugs and Diseases
Set type: genes mapped to variants associated with a trait
Resource: https://github.com/nybell/drugsets/tree/main/DATA/GENESETS

Genes (17):
HTR4, HTR1A, HTR2A, MAPT, AR, DRD3, DRD5, HTR3A, DRD4, ADRA2C, ADRA1A, HTR7, DRD1, DRD2, ADRB1, HTR5A, HTR6
